Organism: Dictyostelium discoideum
Source: Gene Ontology annotations
Aspect: biological process
Evidence codes: IMP mutant phenotype

Genes annotated directly (1):
- DDB_G0279823 (hypothetical protein): involved in, IMP PMID:33583106

Further genes annotated to more specific terms (1):
DDB_G0289961

GO term: regulation of endoplasmic reticulum tubular network organization
Any process that modulates the frequency, rate or extent of endoplasmic reticulum tubular network organization.
Identifier: GO:1903371
Synonyms: regulation of endoplasmic reticulum tubular network organisation; regulation of ER tubular network organisation; regulation of ER tubular network organization
Parent terms: is a regulation of organelle organization
Regulates: regulates endoplasmic reticulum tubular network organization
Child terms with annotated genes: positive regulation of endoplasmic reticulum tubular network organization (1)
